PMC6345046 F5
Homo sapiens, Enrichr library PFOCR Pathways 2023

Study: PMC6345046
Set type: genes read from a pathway figure of a published paper
Resource: https://pfocr.wikipathways.org/

Genes (9):
- ATG5 (autophagy related 5)
- GABARAP (GABA type A receptor-associated protein)
- JAK1 (Janus kinase 1)
- JAK2 (Janus kinase 2)
- MTOR (mechanistic target of rapamycin kinase)
- STAT3 (signal transducer and activator of transcription 3)
- TLR3 (toll like receptor 3)
- TLR4 (toll like receptor 4)
- TRAF6 (TNF receptor associated factor 6)
